# response to erythropoietin (GO:0036017)

Organism: Rattus norvegicus
Source: miEAA, GO Annotations indirect mature

microRNAs (6):
rno-miR-1-3p, rno-miR-15b-5p, rno-miR-16-5p, rno-miR-181a-5p, rno-miR-34a-5p, rno-miR-98-5p
